# PMC10380296__F7

Organism: Homo sapiens
Source: Harmonizome dataset PFOCR Pathway Figure Associations 2024
Set type: pathway
Association: protein-pathway associations extracted from figures in published literature
Measurement: association by literature curation

Transcriptional Modulation Reveals Physiological Responses to Temperature Adaptation in Acrossocheilus fasciatus (Pathway Figure Optical Character Recognition, )

Genes (15):
PTEN, CD19, PI3, BOLL, COIL, IRS1, MDM2, RAC1, SYK, BAD, BCR, RHOB, TSC2, CAPS, RXRA

Study: PMC10380296
Link: https://pfocr.wikipathways.org/figures/PMC10380296__F7.html
